magnocellular interstitial nucleus of the posterior commissure
Mus musculus, Enrichr library Allen Brain Atlas

Set type: genes expressed above or below the brain average in a brain structure
Resource: http://www.brain-map.org/

Up-regulated or higher (301):
Col11a1, Ankrd34b, Ang, Mgat4c, Ptcra, Hsd17b6, Cib2, Cdc16, Tektl1, Rwdd2a, Fgf21, Tbc1d22a, Th, Lin9, Pgrmc2, FAM127C, Vamp4, Peg3, Nsmaf, Sstr1, Endod1, Ube2j1, Dnajc4, Shcbp1, Camsap3,
Vegfb, Dmac2, Plaat1, Mthfsd, Nmral1, Rcan2, Map4k2, Atp5mc3, Cbx7, Gjc3, Ms4a8a, Nova1, MGC50722, Sgo2a, RSPH3, Pdcd1lg2, Tmem127, Ctps1, Prdx6, Rfx6, Npas1, Poc1b, ZNF23, Bcl10, Eif2b5,
Sri, Pole, Cxcl5, Trip11, Galnt1, Tfap2d, C5ORF42, Pigl, Rfx7, Hcrtr2, ZNF175, Ndufb5, Nr2c2, Slco2a1, Fbxo3, Agtrap, Pate2, Setx, Obi1, Col15a1, Pank4, Pld5, Zfp622, Bend6, Dpep2,
Cyb5r4, Esrrb, Ifit1, Gabpb1, Cdh24, Gstcd, Or11h6, Or52b4, Ttc16, Agrn, Chchd1, Sfn, Mrps15, Cdhr4, Dcp2, Mastl, Pbk, Tubgcp3, Psd4, TMEM110-MUSTN1, Hdac11, Mtmr2, Lrrc3b, Rnf135, Rln1,
Mapk1ip1l, Phlpp1, Epha8, Aspa, Ankrd23, Actl7b, Tbc1d10c, Gpr160, Tm4sf20, C17ORF98, Msl3, Tmprss3, Aldh5a1, Brd1, Zfp521, Papln, KIAA0930, Pnoc, Plekhb2, Aldh1a2, Btbd16, Pitx2, Plb1, Zfp628, Lefty2,
Unc5b, Ate1, Nlrc5, Elovl6, Rwdd3, Nrbp1, Or2ag1, Odad2, Crebzf, Efcab7, Ppie, Wipf2, Pkp1, Ugdh, Cachd1, Fam81b, Htr2c, Adss1, Amtn, Pax3, Limk1, Pnliprp2, C11ORF91, Mttp, Ddx47,
Ssbp1, Rbpms2, ZNF398, Gnrhr, Tmem209, Aldoc, Zcchc17, Eddm3b, Dync2h1, Clec5a, C4ORF50, Cacna2d2, Rhbdl3, Ebpl, Abcg8, Tm2d3, Ankrd44, Dctn4, Adamts16, Kcnh8, Slc38a10, Slu7, Atxn1, Eml2, Tmem89,
Serpinf1, Cstb, C14ORF180, Chat, C1ORF189, Nrip2, Il33, Edil3, Mab21l1, Tcf7l2, Ikzf4, Kbtbd3, Popdc2, Copg2, Nbas, Ugt2a2, Zbbx, Zdhhc22, Nsun4, Fez2, Ccdc97, Steap2, Gas2l3, Nol10, Auh,
Rassf1, Uap1l1, Prc1, Slc13a2, Ffar3, H2bc7, Trim8, Fmnl3, Ctns, Mex3d, Cd83, Myo3b, Gad2, ZNF726, Slitrk6, Dgkq, Vamp1, Iscu, Col16a1, Bmper, Lin28b, Pcgf5, Mindy1, Ppm1n, Ndufs8,
Klhdc10, Kcnk15, Fxyd3, Tmem39b, Nme5, Ttc27, ZNF395, Dnaaf19, Kirrel1, Dand5, Lrrcc1, Sertad3, Gpr35, Zfyve16, Nol7, Hexim2, Stk32b, Osbpl9, Ush2a, Tbc1d14, Mkrn1, C9ORF9, Pdxk, Dsg4, Crebl2,
Kntc1, Cdhr2, C4ORF46, Grin3a, Opalin, Micos10, Pax6, Grin2d, Bpnt2, Cdc7, Cysltr1, Chordc1, Synj2bp, Slc8a3, Ntaq1, Phb1, B3gat3, Vwa5b2, Dpysl2, ZNF566, Pfdn5, Jpt2, Ltbp3, Gatad1, Ndufa9,
Snapin, Usp42, Dlgap5, ZNF205, Or2b11, Ddx11, Marchf3, Asl, Tnfsf13, C14ORF166, Tm9sf4, Spin4, Dnajc27, Adgrv1, Agxt2, Tnc, Lrr1, Tmem59, G6pc3, Tmigd1, Trim66, Thoc5, Tmem239, Scgn, Nkrf,
Sack1d

Down-regulated or lower (300):
Acadm, Acer1, Ccr9, Acot8, Acss3, Ada, Adam11, Adh7, Adra2a, Ahsg, Alox12, Angpt4, Ankle1, Ankrd2, Ano7, Aplf, Aqr, Arhgap6, Atp6v0a4, B4galt2, Baiap2l1, Bcl2l10, Bcl7c, Brms1, C16ORF93,
C19ORF25, C19ORF38, C1ORF56, C5ORF22, C8ORF4, Calu, Casp8, Casq1, Ccdc146, Ccdc154, Ccdc63, Ccdc70, Ccl22, Cdc37, Cdh26, Cdkn2aip, Cep152, CHST6, Cip2a, Cisd3, Cldn10, Clec12b, Cnksr2, Cntd1, Cntf,
Commd1, Cop1, Cpa1, Cpa2, Cplx4, Cpxcr1, Crem, Crygb, Csf3, CST9L, Ctsz, Cxcr3, Cxcr5, Cyb5rl, Cyp20a1, Cyp2u1, CYP3A7, Dbf4, Dcbld1, Ddah2, Ddr2, Dhx40, Diablo, Dio3, Dpp3,
Dppa2, Egfl6, Elovl3, Emcn, Erlin2, Esr2, Evpl, Evx2, Eya1, Eya2, F2, Faim, Fam178b, Fam47c, Fam76b, Fgd6, FLJ22184, Fmo5, Fndc3b, Foxo1, Foxr1, Frg1, Ftcd, Fuz, Gab3,
Gata4, Gbp4, Gcgr, Gdf3, Gdf9, Gdnf, Ggn, Ggt6, Gins3, Gmds, Gna15, Gpatch2, Gpn2, Gpr174, Gpr87, Gprasp3, Grap2, Gsdma, Gstm4, Guca1b, H2az2, H3c8, Habp2, Hao1, Hbp1,
Hivep3, Hmgcll1, Hoxd3, Hs1bp3, Hspb3, Htr6, Hydin, Ifna4, Ifngr2, Il12rb2, Il17f, Il17rd, Il1r2, Il1rl2, Insrr, Ipmk, Itgb3bp, Itih1, Itih4, Itk, Itprip, Jmjd4, Jmjd8, Jrk, Kcnq4,
Kcnv1, Kera, Kif11, Kras, Krt24, Krt27, Lars2, Lck, Lclat1, Lhx6, Lin54, Lipc, LOC100652824, Lpar3, Lpo, Ly86, Manbal, Mapk4, Marveld3, Mboat1, Mc1r, Mcee, Mei1, Mfap5, Mob1b,
Mpped2, Mrc2, Ms4a1, Mtr, Myh3, Myl2, Nab2, Nipsnap3a, Nsmce1, Nutf2, Ocm, Or13a1, Or52j3, Or5i1, Otol1, Otop1, P4ha2, Pafah2, Parp14, Pcdh8, Pcdhac1, Pdia5, Pebp4, Pfn4, Pgr,
Pipox, Pkp2, Pla2g10, Ppat, Ppfia2, Ppp1r14b, Prdx4, Prkab1, Prlhr, Procr, Prrg4, Ptpmt1, Qpct, Rab17, Rab39a, Rbm44, Rcc1, Rcc1l, Rdm1, Rem2, Rfc3, Rftn2, Rmnd5b, Rnf5, Rnf7,
Ror1, Rspo2, S100a14, S100a5, Scgb1a1, Scn9a, Scnn1a, Sdcbp2, Sdr16c5, Seh1l, Sgca, Sh3tc2, Shbg, Shisal2b, Sil1, Slc17a3, Slc22a12, Slc36a3, Nat2, Slc38a11, Slc45a2, Slc68a1, Spag16, Spata25, Spem1,
St6galnac6, Stard6, Stat5b, Stc1, Steap1, Stk26, Stra6, Stx2, Sult2b1, Syde1, TAS2R13, Tas2r142-ps5, TAS2R4, Tbx4, Tdrd3, Thumpd1, Timd4, Tm7sf2, Tmco4, Tmem101, Tmprss11e, Tmprss5, Tmprss6, Tmt1b, Tmub1,
Tnfrsf8, Tomm40, Tor1a, Trh, Trim27, Triml1, Tspan31, Tstd1, Txk, Ugt2a3, Umodl1, Urb2, Vill, Vps16, Wdr76, Xylb, Zbtb44, Zcchc4, Zdhhc4, Zfand5, Zfp474, Zfp672, Zfp770, Zic4, ZNF362
